microRNA set: polynucleotide 5'-phosphatase activity (GO:0004651)
Species: Homo sapiens
Database: miEAA, GO Annotations indirect mature

microRNAs (3):
- hsa-miR-20a-5p
- hsa-miR-25-3p
- hsa-miR-92a-3p
